Organism: Homo sapiens
Source: Harmonizome dataset Pathway Commons Protein-Protein Interactions
Set type: interacting protein
Association: protein-protein associations from low-throughput or high-throughput protein-protein interaction data
Measurement: association by data aggregation

Genes (7):
- UBD (ubiquitin like modifier D)
- HNF4A (hepatocyte nuclear factor 4 alpha)
- EXOC1 (exocyst complex component 1)
- WASHC2C (WASH complex subunit 2C)
- IFT54 (intraflagellar transport 54)
- UBC (ubiquitin C)
- NRF1 (nuclear respiratory factor 1)

Gene list: CCDC93
coiled-coil domain containing 93.  (NCBI Entrez Gene Database, 54520)
Link: http://www.ncbi.nlm.nih.gov/gene/54520
